apical dendrite arborization
Rattus norvegicus, Gene Ontology annotations

The process in which the anatomical structures of a dendritic tree are generated on the apical neuron side and organized into dendritic branches.

Identifier: GO:0150023
Parent terms: is a dendrite arborization; is a apical dendrite morphogenesis
Aspect: biological process
Evidence codes: ISO sequence orthology

Genes annotated directly (1):
- Cc2d1a (coiled-coil and C2 domain containing 1A): acts upstream of or within, ISO
